microRNA set: Tspan9
Species: Mus musculus
Database: miEAA, miRTarBase mature

microRNAs (4):
- mmu-miR-17-5p
- mmu-miR-297a-5p
- mmu-miR-301b-3p
- mmu-miR-7b-5p
